Phenotype: hyaloid vein
Species: Danio rerio
Database: ZFIN single-gene phenotypes, by affected structure or process
Description: Vein internal to the eye.
Identifier: ZFA:0005047
Synonyms: hyaloid veins
Parent terms: is a vein; part of hyaloid vessel
Aspect: zebrafish anatomy

Genes whose perturbation gives this phenotype (1):
- lmo2 (LIM domain only 2 (rhombotin-like 1)): (dilated) lmo2<vu270/vu270>; s843Tg ZDB-PUB-120724-24
